Organism: Schizosaccharomyces pombe
Source: PomBase single-locus phenotype annotations

Genes whose perturbation gives this phenotype (1):
- hsp16 (heat shock protein Hsp16): hsp16delta (deletion, microscopy) PMID:24936793

Phenotype: decreased protein aggregate fusion
A cellular process phenotype observed in the vegetative growth phase of the life cycle in which small aggregates of misfolded protein fuse into larger aggregates to a lower extent than normal.
Identifier: FYPO:0004179
Synonyms: decreased protein aggregate fusion during vegetative growth; reduced protein aggregate fusion
Parent terms: is a abnormal cellular process during vegetative growth
